Curated Gene Ontology annotations of one organism
Evidence codes: ISS sequence or structural similarity

C-C chemokine receptor activity (molecular function, GO:0016493)
- CCR5 (C-C chemokine receptor type 5): enables, ISS

exocytosis (biological process, GO:0006887)
- PRSS12 (Neurotrypsin): involved in, ISS

axon (cellular component, GO:0030424)
- PRSS12: located in, ISS

external side of plasma membrane (cellular component, GO:0009897)
- CCR5: located in, ISS

plasma membrane (cellular component, GO:0005886)
- PRSS12: located in, ISS
- CCR5: located in, ISS

Organism: Trachypithecus phayrei
